transport along microtubule
Xenopus tropicalis, Gene Ontology annotations

The movement of organelles or other particles from one location in the cell to another along microtubules, driven by motor activity.

Identifier: GO:0010970
Synonyms: establishment of localization by movement along microtubule; movement along microtubule
Parent terms: is a microtubule-based movement; is a cytoskeleton-dependent intracellular transport; is a microtubule-based transport
Child terms with annotated genes: axo-dendritic transport (17); intraciliary transport (31); organelle transport along microtubule (26)
Aspect: biological process
Evidence codes: IBA biological aspect of ancestor; IEA electronic annotation

Genes annotated directly (5):
- dync1i1 (dynein cytoplasmic 1 intermediate chain 1): involved in, IBA
- dync1i2 (dynein, cytoplasmic 1, intermediate chain 2): involved in, IBA
- kif1a (kinesin family member 1A): acts upstream of or within, IEA
- kif1b (kinesin family member 1B): acts upstream of or within, IEA
- kif3a (kinesin family member 3A): acts upstream of or within, IEA

Further genes annotated to more specific terms (64):
- ift74 (intraflagellar transport 74)
- kifbp (kinesin family binding protein)
- arl8a (ARF like GTPase 8A)
- kif28 (kinesin-like protein 28)
- nde1 (nudE neurodevelopment protein 1)
- ssx2ipl (synovial sarcoma, X breakpoint 2 interacting protein like)
- actr10 (actin-related protein 10 homolog)
- ift52 (intraflagellar transport 52)
- cilk1 (ciliogenesis associated kinase 1)
- ift88 (intraflagellar transport 88)
- bicdl1 (BICD family like cargo adaptor 1)
- ift56 (intraflagellar transport 56)
- cln3 (ceroid-lipofuscinosis, neuronal 3)
- bloc1s1 (biogenesis of lysosomal organelles complex 1 subunit 1)
- hap1 (huntingtin-associated protein 1)
- dynll1 (dynein light chain LC8-type 1)
- rhot1 (ras homolog family member T1)
- spast (spastin)
- ssx2ip (SSX family member 2 interacting protein)
- dync2li1 (dynein, cytoplasmic 2, light intermediate chain 1)
- ift25 (intraflagellar transport 25)
- arl10b (ADP-ribosylation factor-like 10B)
- rhot2 (ras homolog family member T2)
- ift81 (intraflagellar transport 81)
- wdr19 (WD repeat domain 19)
- ndel1 (nudE neurodevelopment protein 1 like 1)
- ift57 (intraflagellar transport 57)
- ap3b2 (adaptor related protein complex 3 subunit beta 2)
- bicdl2 (BICD family like cargo adaptor 2)
- mak (male germ cell associated kinase)
- bloc1s2 (biogenesis of lysosomal organelles complex-1, subunit 2)
- sybu (syntabulin)
- mgarp (mitochondria localized glutamic acid rich protein)
- dync2i1 (dynein 2 intermediate chain 1)
- dtnbp1 (dystrobrevin binding protein 1)
- ap3b1 (adaptor related protein complex 3 subunit beta 1)
- cep131 (centrosomal protein 131kDa)
- ift43 (intraflagellar transport 43)
- ift140 (intraflagellar transport 140)
- armc10 (armadillo repeat containing 10)
- dync2i2 (dynein 2 intermediate chain 2)
- copg2 (COPI coat complex subunit gamma 2)
- ttc21b (tetratricopeptide repeat domain 21B)
- htt (huntingtin)
- itf54 (intraflagellar transport 54)
- trak1 (trafficking protein, kinesin binding 1)
- ift70a (intraflagellar transport 70a)
- ttc21a (tetratricopeptide repeat domain 21A)
- borcs5 (BLOC-1 related complex subunit 5)
- daw1 (dynein assembly factor with WDR repeat domains 1)
- trak2 (trafficking protein, kinesin binding 2)
- ap3d1 (adaptor related protein complex 3 subunit delta 1)
- LOC100497171
- ift172 (intraflagellar transport 172)
- ift27 (intraflagellar transport 27)
- wdr35 (WD repeat domain 35)
- ift46 (intraflagellar transport 46)
- ift122 (intraflagellar transport 122)
- lca5 (LCA5, lebercilin)
- tmem108 (transmembrane protein 108)
- spg11 (SPG11, spatacsin vesicle trafficking associated)
- stau1 (staufen double-stranded RNA binding protein 1)
- arl8b (ARF like GTPase 8B)
- copg1 (COPI coat complex subunit gamma 1)
